# anterograde synaptic vesicle transport

Organism: Homo sapiens
Source: SynGO expert annotations, shown on human orthologs

Genes annotated directly (2):
- KIF1A (kinesin family member 1A): (Intact tissue, Antibody, Microscopy) PMID 7539720
- MADD (MAP kinase activating death domain): (Cultured neurons, RNAi / shRNA, Over-expression, Confocal, Wide-field fluorescence) PMID 18849981

Further genes annotated to more specific terms (2):
- ARL8A (ARF like GTPase 8A)
- ARL8B (ARF like GTPase 8B)

Identifier: GO:0048490
Parent terms: under synaptic vesicle transport along microtubule
Child terms with annotated genes: regulation of anterograde synaptic vesicle transport (2)
